microRNA set: positive regulation of protein localization to chromatin (GO:0120187)
Species: Homo sapiens
Database: miEAA, GO Annotations indirect mature

microRNAs (59):
hsa-miR-515-5p, hsa-miR-6778-3p, hsa-miR-1-3p, hsa-miR-6827-3p, hsa-miR-6895-3p, hsa-miR-5695, hsa-miR-6086, hsa-miR-3663-5p, hsa-miR-5000-5p, hsa-miR-16-5p, hsa-miR-4290, hsa-miR-1297, hsa-miR-6787-3p, hsa-miR-377-5p, hsa-miR-3925-3p, hsa-miR-26b-5p, hsa-miR-4695-3p, hsa-miR-4694-3p, hsa-miR-24-3p, hsa-miR-340-3p, hsa-miR-3613-3p, hsa-miR-199a-5p, hsa-miR-4691-3p, hsa-miR-519e-5p, hsa-miR-550b-3p,
hsa-miR-4693-3p, hsa-miR-6848-3p, hsa-miR-874-3p, hsa-miR-92a-3p, hsa-miR-193b-3p, hsa-miR-4465, hsa-miR-519d-5p, hsa-miR-7846-3p, hsa-miR-8080, hsa-miR-6516-5p, hsa-miR-6890-3p, hsa-miR-26a-5p, hsa-miR-1825, hsa-miR-218-5p, hsa-miR-3157-5p, hsa-miR-1304-3p, hsa-miR-4485-5p, hsa-miR-4772-3p, hsa-miR-199b-5p, hsa-miR-6807-5p, hsa-miR-6843-3p, hsa-miR-34a-5p, hsa-miR-4667-3p, hsa-miR-658, hsa-miR-455-3p,
hsa-miR-6840-3p, hsa-miR-5694, hsa-miR-1281, hsa-miR-6736-3p, hsa-miR-4282, hsa-miR-191-5p, hsa-miR-371b-3p, hsa-miR-3662, hsa-miR-660-3p
